Organism: Xenopus laevis
Source: singleCellBase
Tissue: Skin

Markers, PMID 31097661 (1):
- lox.L (lysyl oxidase L homeolog)

Cell type: Epidermis, Skin
Papers: Identification of a regeneration-organizing cell in the Xenopus tail
